# abnormal posterior definitive endoderm morphology

Organism: Mus musculus
Source: Mouse Genome Informatics, Mammalian Phenotype annotations of single-gene genotypes

any structural anomaly of the posterior region of the definitive endoderm which evolves into the midgut and hindgut, which will eventually differentiate into the large and small intestine

Genes whose perturbation gives this phenotype (1):
- Dact1 (dishevelled-binding antagonist of beta-catenin 1): Dact1<tm1.1Bnrc>/Dact1<tm1.1Bnrc> PMID:19701191

Identifier: MP:0013217
Parent terms: is a abnormal endoderm morphology
